Organism: Homo sapiens
Source: Harmonizome dataset GeneRIF Biological Term Annotations
Set type: biological term
Association: gene-biological term associations from literature-supported statements describing functions of genes
Measurement: association by literature curation

Genes (9):
CENPM, SEPTIN9, BRD4, PDS5A, KDM1A, SIPA1, MAPK14, TERT, PA2G4

Gene list: proliferationassociated
